Set: PMC7190874 F7
Species: Homo sapiens
Database: Enrichr library PFOCR Pathways 2023
Study: PMC7190874
Set type: genes read from a pathway figure of a published paper
Resource: https://pfocr.wikipathways.org/

Genes (18):
- ITGAX (integrin subunit alpha X)
- FBN1 (fibrillin 1)
- UBC (ubiquitin C)
- FABP4 (fatty acid binding protein 4)
- FASN (fatty acid synthase)
- HSPA8 (heat shock protein family A (Hsp70) member 8)
- COL1A2 (collagen type I alpha 2 chain)
- LPL (lipoprotein lipase)
- FN1 (fibronectin 1)
- PDK4 (pyruvate dehydrogenase kinase 4)
- UCP1 (uncoupling protein 1)
- PCK1 (phosphoenolpyruvate carboxykinase 1)
- COL1A1 (collagen type I alpha 1 chain)
- SPARC (secreted protein acidic and cysteine rich)
- IGFBP1 (insulin like growth factor binding protein 1)
- BMAL1 (basic helix-loop-helix ARNT like 1)
- CIDEA (cell death inducing DFFA like effector a)
- NPY (neuropeptide Y)
